Organism: Homo sapiens
Source: Harmonizome dataset DISEASES Text-mining Gene-Disease Association Evidence Scores
Set type: disease
Association: gene-disease associations from automated text-mining of biomedical literature
Measurement: association by text-mining

Genes (10):
- PLA2G2D (phospholipase A2 group IID)
- COL3A1 (collagen type III alpha 1 chain)
- WRAP73 (WD repeat containing, antisense to TP73)
- NOVA2 (NOVA alternative splicing regulator 2)
- TES (testin LIM domain protein)
- MMD (monocyte to macrophage differentiation associated)
- AVP (arginine vasopressin)
- TNNT2 (troponin T2, cardiac type)
- SST (somatostatin)
- IL2 (interleukin 2)

Gene list: hemopneumothorax
